Organism: Homo sapiens
Source: Harmonizome dataset HMDB Metabolites of Enzymes
Set type: metabolite
Association: protein-metabolite associations by manual literature curation
Measurement: association by literature curation

Genes (34):
- P4HB (prolyl 4-hydroxylase subunit beta)
- MOGAT3 (monoacylglycerol O-acyltransferase 3)
- CETP (cholesteryl ester transfer protein)
- LPL (lipoprotein lipase)
- LIPE (lipase E, hormone sensitive type)
- LIPC (lipase C, hepatic type)
- APOC3 (apolipoprotein C3)
- PNLIP (pancreatic lipase)
- DGAT2 (diacylglycerol O-acyltransferase 2)
- CEL (carboxyl ester lipase)
- MTTP (microsomal triglyceride transfer protein)
- PLB1 (phospholipase B1)
- LIPF (lipase F, gastric type)
- APOA1 (apolipoprotein A1)
- APOA4 (apolipoprotein A4)
- CPT1A (carnitine palmitoyltransferase 1A)
- CPT1B (carnitine palmitoyltransferase 1B)
- CES1 (carboxylesterase 1)
- PNPLA3 (patatin like domain 3, 1-acylglycerol-3-phosphate O-acyltransferase)
- LIPG (lipase G, endothelial type)
- PNLIPRP1 (pancreatic lipase related protein 1)
- APOA5 (apolipoprotein A5)
- CPT2 (carnitine palmitoyltransferase 2)
- APOB (apolipoprotein B)
- APOE (apolipoprotein E)
- MOGAT1 (monoacylglycerol O-acyltransferase 1)
- DGAT1 (diacylglycerol O-acyltransferase 1)
- PNPLA4 (patatin like domain 4, phospholipase and triacylglycerol lipase)
- CD36 (CD36 molecule (CD36 blood group))
- MOGAT2 (monoacylglycerol O-acyltransferase 2)
- SLC27A1 (solute carrier family 27 member 1)
- PNLIPRP2 (pancreatic lipase related protein 2 (gene/pseudogene))
- LIPA (lipase A, lysosomal acid type)
- MGLL (monoglyceride lipase)

Set: TG(18:0/15:0/20:3n6)
Link: http://www.hmdb.ca/metabolites/HMDB44710
